Organism: Homo sapiens
Source: Enrichr library GeDiPNet 2023
Set type: genes associated with a disease
Resource: http://gedipnet.bicnirrh.res.in/

Genes (14):
- CTC1 (CST telomere replication complex component 1)
- SOD2 (superoxide dismutase 2)
- TINF2 (TERF1 interacting nuclear factor 2)
- TERT (telomerase reverse transcriptase)
- PARN (poly(A)-specific ribonuclease)
- NHP2 (NHP2 ribonucleoprotein)
- RTEL1 (regulator of telomere elongation helicase 1)
- ACD (ACD shelterin complex subunit and telomerase recruitment factor)
- USB1 (U6 snRNA biogenesis phosphodiesterase 1)
- DKC1 (dyskerin pseudouridine synthase 1)
- MYCN (MYCN proto-oncogene, bHLH transcription factor)
- WRAP53 (WD repeat containing antisense to TP53)
- TERC (telomerase RNA component)
- NOP10 (NOP10 ribonucleoprotein)

Set: Esophageal Stenosis
